Organism: Mus musculus (genes given as human orthologs)
Source: Harmonizome dataset Allen Brain Atlas Adult Mouse Brain Tissue Gene Expression Profiles
Set type: tissue
Association: gene-tissue associations by differential expression of gene across tissues
Measurement: gene expression by in situ hybridization

High expression (481):
CDH10, KLK5, GOLGA4, BNIP3, CCDC116, SPPL2C, PFKL, CYCS, CHD5, PCLO, PPM1K, CDYL2, SEL1L, PACS1, ZBTB18, LOC102723545, FGFR1OP2, FBXO42, RAB12, RAB1A, ACTR2, ASXL3, EHBP1, DPY19L1, EVC2,
TNNC1, RAD52, PRKCB, ACVR1B, SORL1, IL11RA, BCAS2, IPO7, TFEC, BRAP, TMEM120B, PIP4K2A, B4GALT6, FAT3, GPATCH1, PEX5, RAB5A, ADAM10, WWC1, DKK2, SLC39A10, SIDT1, PDSS2, CTNND2, HCFC2,
FAM171A2, HACE1, MAN1C1, TRPV2, OXSM, CNOT7, POLR2K, SV2B, PRR14, ROCK1, CDK8, KCTD11, CELSR2, SPACA1, TRIB2, KLC1, ZNF148, THY1, PPP1R3C, LRRIQ1, MYL4, JAZF1, RDH12, SELENOW, MICU1,
IL12A, MCEE, NOL4, FLOT1, SCUBE1, TMEM81, PNLIPRP2, DIABLO, FCER2, KCNV1, NT5C, NAA16, SH3BGRL3, ACTN4, SEC63, KLF10, DKKL1, CACNB1, HTR2A, GOLGA2, DYNC1H1, OLFM1, SLC35G6, CASK, DISC1,
SIRPA, EIF3C, BMP1, C2orf69, CYB5A, METTL3, ADAMTS9, MON1B, GLT8D2, DBX2, MAP6, TRIM6, PSMD8, FYRD1, C1orf185, JMJD4, IL17A, PADI1, AHRR, MRAS, IL34, EIPR1, LRRC30, VPS8, CCDC73,
SCYL3, OR10P1, STX1A, FBXO22, LIN7B, KAT2A, CTDP1, LARS1, FUT1, CCL1, CIAO2A, VSTM2B, IL5RA, EXTL1, PPP1R37, CHST1, DACT2, ANKRD34A, ADCY2, HILPDA, MAT2B, PEBP1, FBXL2, HM13, GIPC1,
PCNX2, APOM, LLPH, OR6F1, ZNF697, SMYD3, SNX13, PIK3R1, VAPA, SNX18, OR10S1, GNAI1, DOCK3, NNMT, PCSK2, KLF12, GBP5, DOLPP1, LRRC57, POLR3D, TPPP, PTRH1, ECHDC2, GRIA3, MMP16,
PGBD1, SUSD5, AP4S1, MAST3, NVL, SCHIP1, RAG1, ZNF382, ROBO2, TXNDC2, IRF5, BLM, TPR, DYRK1A, TMEM14A, SOX18, OTUD6A, STMN2, GFRA2, NCF2, RNF217, CYBA, RAB6A, UBE2E1, CTDNEP1,
SLC35F2, HACD2, CWC27, FNTB, B4GALT2, ENO1, NAPB, GNB1, CALCRL, CCR9, MBNL2, ZBTB33, EFHD2, CDC6, GPR162, MRPL27, SNAP23, SLC30A3, C10orf62, EGR4, MTPN, GJB4, NQO1, TPI1, G2E3,
TCF23, ADGRL1, C9orf40, KRT36, KIAA0319, PPP1R21, WSB2, ZNF507, ACTL7B, SRPK2, ADAP1, MBNL3, CCIN, ADAD1, MFAP1, PPP2R2C, WNT11, SRR, PIANP, UVRAG, PLAAT5, SBNO1, DPPA5, PPP3R1, ALOXE3,
SAMD4B, PDIA3, FBXO45, AGA, RHAG, MRTO4, CXXC5, KEL, RNF146, EGFL6, LRRC73, POMK, KRT1, CIB1, PPP1R35, ACKR2, MYO18A, CATSPERZ, KRT77, CTNNA2, BRK1, EIF4G1, TPX2, DDX3X, AGBL4,
MMADHC, PRKCI, MGAT5B, RPH3A, KIF21B, THRB, ZBTB2, FBXO48, PROKR1, RSPH4A, CYTIP, ZNF770, PAK1, TXN2, SLC25A51, OR8D4, HGF, POLR2E, CFAP90, TUBB2A, ACP3, SLC4A11, SORBS2, ECD, ZNHIT2,
TEX10, SPACA3, TECPR2, UCP1, GASK1A, FANCG, IMP3, PPP4R2, DUSP23, LIPT1, SPIN1, TAS2R10, HTR5A, COL20A1, RBM26, ZNF595, RNASEH1, MED9, PPFIA3, ANKRA2, CHMP7, TDRD5, OR7C1, CLEC10A, TRIM50,
HSP90AB1, PSRC1, ENSA, SDHAF3, ST6GAL2, HSPA1L, DCAF17, PDIA5, NDRG3, CLEC5A, CAMSAP2, DRP2, SNAP25, NEGR1, PKDREJ, KARS1, PADI3, MSH4, KIFAP3, UTP25, R3HDM2, CAP1, SOAT2, SHISA4, SLITRK1,
FBF1, TSPEAR, IRF2BPL, BMP8A, SNX10, CELA2A, LINGO1, ODAPH, ELFN2, MAN2A1, TSPAN5, SYNGR4, CACNG3, SUMO1, FHL2, USP31, AP5M1, ZNF778, FAM110D, KLHL41, FTMT, ATP6V1D, DKC1, LAMB3, DNMBP,
KLHDC1, FGL1, PSMB10, NDST2, GCC1, PRSS16, PNRC2, CCDC181, NCSTN, LINS1, TMEM202, CDC42SE2, ARF3, MAGI3, VOPP1, SEMA4F, UBE2C, RAB3GAP2, TMEM181, RMND5B, ZNF362, HOXC12, CHRND, FBXO34, EXD2,
DPH7, SGTB, THOP1, SELENOK, KISS1, ADORA2B, EMC2, EPHB6, MEGF9, PSMB3, TAF2, LGI1, MCRS1, LIMCH1, ATOH8, ZFAND1, SETDB2, PCDHB4, SLC17A5, SHISA5, XRCC6, HAPSTR1, CTU1, CNOT1, PPP1R12A,
PIK3R5, CDKN3, NGEF, TMEM50A, LARGE1, PKN1, MAGI2, CDK9, KIFBP, PTER, TMEM95, TUBGCP2, CFAP91, DGKE, PRSS12, ATXN3, BRMS1, CORO1B, OSCP1, FAM32A, EXTL3, GCC2, LY96, MFSD11, CCDC71L,
NCAM2, KCNB1, DDA1, PLD4, LRRC4C, SHANK2, PALM2AKAP2, TSEN34, CDK11A, CNNM3, LYZL1, SLC5A8, CEP20, MEP1A, ACAP3, DPY30, ARL8B, BRSK2, PHF21B, MYRIP, TYROBP, MED26, ACO1, KLK9, TMEM63C,
IFT56, NFYB, CCNG2, ATXN7L3B, NDST1, RNF214

Low expression (692):
SBK3, MUSTN1, VGLL1, ISCA2, STAT4, LRRC3C, NR1H3, NDUFS8, MROH7, PDE6C, IGSF10, ATAD5, ADGRF4, LGALS2, ZNF502, C16orf54, MAPK15, P4HB, UNC5B, APEH, UPK3B, AMY2B, BCAN, CERS2, PTGDS,
TEX11, RANBP6, ELL3, PLEKHG2, KRT81, FGF9, SEMA5B, FLNA, PIGH, ZNF726, PKD2L1, TESPA1, MEX3C, TYMP, ITGA2, BCAS1, SERPIND1, BPIFC, PRR18, OR56A4, ATP11C, PARD6G, TXNRD1, KLF2, PHF20,
NOXRED1, NFE2L3, TSPAN6, DLEC1, COL4A5, DMP1, OTOP3, VWCE, SPINK8, GLUL, HACD4, USP40, TMPRSS12, EIF1B, HYAL4, LRPPRC, SRCAP, ENTREP1, TMEM132C, LGI4, SMCO2, DNAJB13, IL10RA, OLIG1, IFT70B,
GAB1, MKI67, IMMP2L, OPLAH, LVRN, CTRC, LMX1B, TTYH2, WDR72, SPINT1, MAGEA11, CHRM5, UQCRFS1, GPR22, RPS15A, TIMM21, IBA57, DAAM2, TSPAN2, DEGS1, PHAX, RPL19, ATP13A4, HYLS1, GRB10,
LRIG1, PACS2, JPT2, RPN2, NIPAL1, NEK1, SLC2A1, BLOC1S5, TAS2R60, STARD9, KLF7, AK3, SCN7A, DNPEP, COLEC10, CREBL2, TUBE1, DOCK6, PIAS2, TRIM28, CEPT1, METTL21C, SLC38A4, HEMK1, SGCG,
ITPR2, RGS16, ARHGAP12, PLA2R1, PMP22, G6PD, GJC3, VSIG10, ABCA2, HTT, GSN, IGF2, LLGL1, RPS11, OSBPL9, TMEM190, ZBTB14, SNTB1, TPH2, B3GNT4, MKRN3, LRRC34, NRF1, FANCC, ALDH1A2,
JUNB, FAM174A, ELF2, RPL14, GHR, PACSIN2, GATM, TATDN2, H2BC18, PSMC2, C5, LYRM1, PCNX4, NIPAL4, RMC1, POC1B, GABRA2, PABPC5, CHCHD1, UBN2, PLA2G7, HDAC5, SMC1A, SPAG8, NTRK1,
B3GALT4, CSRP1, CREBZF, OMD, TBKBP1, OR51B6, PCBP4, CCDC61, STPG4, SLC4A9, ADAP2, DPYSL3, WBP2NL, DIS3, SLC4A4, SEPTIN2, UTP14C, PPP1R27, IQSEC1, STEAP2, ARMH1, SMARCD3, EML3, ITGBL1, MTHFD1,
HOXC9, TYW5, SFPQ, C6orf136, ANXA2, GJB6, PTPMT1, PRSS42P, ELOVL6, ZSWIM2, SELENOP, MAP3K4, S100A13, CCND3, MED18, DNAH11, SPTSSB, MTM1, HIGD1A, OR3A3, PHLDB2, RIPPLY2, SKIDA1, MGP, AMIGO2,
TTK, CHD1, MBP, IL1R1, ATP5PF, RRP15, MSX1, ADCYAP1R1, NDRG1, SH3BP1, ACYP1, PLEKHG3, SLC25A17, PIM3, PELO, OCM, IL7R, TBC1D16, SP1, CAT, CRYGS, SIX3, TAS2R16, TYW1, GLTP,
TAOK2, SOX10, HORMAD1, GFAP, SLC25A39, CYP2C8, FSIP1, CCT8L2, MXRA8, MTSS2, RASGRP3, OR4N5, SNCG, OR9A2, CD9, P2RX5, SDR39U1, LMTK1, PDXK, GABRG1, CRYAB, MYL9, MAGEL2, UROS, NACC2,
NSF, FAM221A, ZC3H12C, DIP2A, IFTAP, DENND5A, C20orf96, WFDC9, KIDINS220, AGAP1, SNRNP25, PTRHD1, PARP16, NUP37, ZNF780A, PBXIP1, ST8SIA4, CES4A, MOBP, PBRM1, VSIG8, DDX55, CNTFR, RNF13, ID1,
IZUMO1, PAFAH1B3, DLK1, TNS3, CHD7, IDH1, TEX36, COX16, HMGCS2, SUOX, ECI1, GNG3, ORC3, CA2, CLK1, MRGPRX4, MSN, NADK2, SEMA6D, CLASP1, PAIP2, SLC23A3, ATP13A5, RPL17, SPEM2,
PCOLCE, TMEM258, OR51S1, CFL2, CD99L2, OPALIN, UPF1, MTERF3, RPRD2, ZNF790, BTBD1, SLC17A6, SPOPL, MOG, HNRNPH3, PDE9A, KBTBD2, RPUSD4, MTRR, RCHY1, CMTM5, C8orf74, VPS35L, TIE1, PLEKHH1,
TAS2R1, NDRG2, TUBB3, ASPA, SNX19, UACA, GAST, DPYSL5, ENDOD1, GSTP1, NSDHL, LAPTM4A, SFXN5, HTR4, TACC3, RCAN3, THEM4, PRR5L, PRKRA, C2CD4C, WNT2B, ATP5MC3, GLIS3, AXDND1, VCL,
TMEM163, ZNF622, FGFR2, RGR, GLP1R, CTXN2, SLC44A1, SLC12A2, ZNF354B, NDUFC1, RFT1, C2orf81, PAGR1, CHCHD2, ORMDL2, TRMT2B, GSDMD, TCF12, APOO, ERCC6L2, PLCB2, VANGL1, UNC13C, PHGDH, FNTA,
PLGRKT, PLD1, MIER1, SERPINH1, P2RX6, DIPK1C, ODF1, IK, ZNF423, ABCA13, MAP2K6, PDCL3, ZEB1, ECE2, PIK3R3, ALDOC, SERPINB7, GABARAP, TNFRSF13C, MICB, HNRNPH1, ALDH5A1, AAMDC, MAPK3, TEAD1,
NOTCH3, FZD6, TULP4, TENT4B, TNFSF13B, PPP6R3, TIMP3, AGTR2, WSCD1, COPRS, GPR149, B3GALT5, MMP15, ATP1A2, SNAPIN, OR14J1, EPPIN, SEMA4G, TNS2, RCL1, ODAD1, GRAMD2B, SCRIB, WNT6, CCP110,
CD63, CREG1, NTN1, ZNF267, STARD6, POLR2M, TBC1D9B, OR51I1, DOCK10, SYT15, MAGED2, NOP56, GPR37L1, PDE6B, PEG3, DENND2B, USP8, WNT8B, SPARC, MMP14, WDR86, LAX1, RBIS, CLASP2, ABAT,
SERINC5, PIK3CA, CUEDC2, CLDN1, ERMP1, TRIM56, COPB2, MTBP, TBX22, TRDMT1, BIK, TTN, AUH, HDAC8, MARCO, BSG, ATE1, SIRT2, SLC7A5, RINL, STXBP3, ZFP41, UMOD, TMBIM1, MSS51,
BTF3L4, CLIC6, CARNS1, UBXN7, LGALS3BP, SMPDL3B, ADAMTS1, FBXO41, GPHA2, RHBDD3, GSX2, TMPRSS11F, IGHMBP2, SH3BGRL2, SAT2, DNAJC11, KLK6, PADI2, LHX4, SCNN1A, NDC1, GJA1, PRDX1, MPI, TEKTL1,
SEPTIN4, CES3, LY6D, ELMOD3, MAST1, ARHGEF10, NFYC, CCDC6, VWF, CHFR, CHRNA9, ITGB1BP1, SAT1, VSX1, FANCM, CYP26B1, POMC, PLXDC2, SAP130, ELOF1, S100A16, MAP4K4, MAG, ABCC8, SORBS3,
MRPS15, GLRA2, LAMTOR2, NOL7, CTSC, BDKRB1, TYW3, SMIM20, NDUFAF5, CRYBG1, EPGN, HCRTR1, CRYGN, ACKR5, STARD13, DNAJB7, ACBD4, EIF3E, CLDND2, IDUA, ZKSCAN1, KREMEN2, BLMH, CNOT6, EEF2,
ITGB7, TVP23A, PNKD, TRUB1, SERPINB1, SLCO3A1, FH, GRIN2D, SGMS1, JAM3, NRXN1, RPS26, M6PR, ST6GALNAC3, HJURP, TMEM87B, MZT1, SLC29A1, HMGA1, SAR1B, PDE1C, ECHS1, LYPLA1, PPFIA1, SOCS5,
CRTC3, OSBPL1A, WDR31, LRRC63, CCM2, STMND1, DSP, ELAVL2, ZNF688, PDLIM2, SLC6A12, NEU4, ZSWIM1, GAS2, PRODH2, APPL2, ZNF606, CHRNA3, VIM, TSPAN8, POU2F1, PHLPP1, WSB1, SYMPK, CENPI,
OSBPL7, ZFYVE26, CCT4, EXD1, SLC29A4, SPESP1, VPS51, KIF13A, RRP1B, LFNG, HIGD1C, RPS17, LY86, MYNN, LATS2, UQCRC1, MROH9, CAPRIN2, CCDC34, RWDD2A, CLIC4, BCAM, CD69, MYH14, CDA,
COQ7, FGFR1, MAEL, CCDC120, U2SURP, RGS5, RAMP2, RNASET2, CFD, IGDCC4, VWA8, LRBA, SNAP29, CABCOCO1, DAB2, OR2AG1, MMP10, ZNF567, INPP5B, GHRH, VEGFA, FADS6, CISD1, LTBP3, GNA13,
PARP2, NOD1, CGRRF1, NRBP1, DNAJC6, MANBA, SLC16A1, RPGR, KCNJ10, CLCN7, TPCN2, UBALD1, CACNA2D2, ARHGAP5, AP5S1, ATP5PB, PITPNM1

Set: Agranular insular area, dorsal part, layer 2/3
